# Neural cells, Epithelium

Organism: Homo sapiens
Source: singleCellBase
Tissue: Epithelium

Markers, PMID 32937591 (1):
GNG8

Subtypes: Immature olfactory sensory neurons (osns)
Papers: Non-neuronal expression of SARS-CoV-2 entry genes in the olfactory system suggests mechanisms underlying COVID-19-associated anosmia
